# L-proline transmembrane transporter activity

Organism: Escherichia coli K-12
Source: Gene Ontology annotations
Aspect: molecular function
Evidence codes: IBA biological aspect of ancestor

Enables the transfer of L-proline from one side of a membrane to the other. L-proline is pyrrolidine-2-carboxylic acid.

Genes annotated directly (1):
- putP (proline:Na(+) symporter): enables, IBA

Identifier: GO:0015193
Parent terms: is a neutral L-amino acid transmembrane transporter activity; is a L-amino acid transmembrane transporter activity
